Transcription factor: Ddb1 (damage specific DNA binding protein 1)
Species: Mus musculus
Database: TransmiR v3, ChIP-seq

Level 1: binding at a predicted promoter (1):
- mmu-mir-101c
